FUT8
Homo sapiens, Harmonizome dataset Pathway Commons Protein-Protein Interactions

fucosyltransferase 8 (alpha (1,6) fucosyltransferase). This gene encodes an enzyme belonging to the family of fucosyltransferases. The product of this gene catalyzes the transfer of fucose from GDP-fucose to N-linked type complex glycopeptides. This enzyme is distinct from other fucosyltransferases which catalyze alpha1-2, alpha1-3, and alpha1-4 fucose addition. The expression of this gene may contribute to the malignancy of cancer cells and to their invasive and metastatic capabilities. Alternative splicing results in multiple transcript variants. [provided by RefSeq, May 2011] (NCBI Entrez Gene Database, 2530)

Link: http://www.ncbi.nlm.nih.gov/gene/2530
Set type: interacting protein
Association: protein-protein associations from low-throughput or high-throughput protein-protein interaction data
Measurement: association by data aggregation

Genes (31):
- ACIN1 (apoptotic chromatin condensation inducer 1)
- APP (amyloid beta precursor protein)
- CALR (calreticulin)
- CANX (calnexin)
- CKAP4 (cytoskeleton associated protein 4)
- COX4I1 (cytochrome c oxidase subunit 4I1)
- DHX15 (DEAH-box helicase 15)
- DNAJB11 (DnaJ heat shock protein family (Hsp40) member B11)
- DSC3 (desmocollin 3)
- ERLEC1 (endoplasmic reticulum lectin 1)
- FLOT1 (flotillin 1)
- GANAB (glucosidase II alpha subunit)
- HLA-A (major histocompatibility complex, class I, A)
- HLA-B (major histocompatibility complex, class I, B)
- HLA-C (major histocompatibility complex, class I, C)
- ITM2B (integral membrane protein 2B)
- LMAN1 (lectin, mannose binding 1)
- NRF1 (nuclear respiratory factor 1)
- P4HB (prolyl 4-hydroxylase subunit beta)
- PON2 (paraoxonase 2)
- PRKCSH (PRKCSH beta subunit of glucosidase II)
- PSMA1 (proteasome 20S subunit alpha 1)
- PSMB6 (proteasome 20S subunit beta 6)
- RPL27 (ribosomal protein L27)
- SDF2 (stromal cell derived factor 2)
- SDF2L1 (stromal cell derived factor 2 like 1)
- SEL1L (SEL1L adaptor subunit of SYVN1 ubiquitin ligase)
- SLC25A17 (solute carrier family 25 member 17)
- SUN1 (Sad1 and UNC84 domain containing 1)
- VDAC1 (voltage dependent anion channel 1)
- VDAC2 (voltage dependent anion channel 2)
